Organism: Xenopus tropicalis
Source: Alliance of Genome Resources disease annotations
Evidence codes: IEA electronic annotation

Associated genes (1):
- ctsc (cathepsin C): implicated via orthology, IEA based on CTSC (Hsa)

Disease: aggressive periodontitis 1
A periodontitis that has material basis in homozygous mutation in the CTSC gene on chromosome 11q14.
Identifier: DOID:0061237
Synonyms: juvenile periodontitis; PDON1; prepubertal periodontitis
Parent terms: is a aggressive periodontitis
